Gene group: Rna-dna hybrid ribonucleases (RDRNASE)
Species: Drosophila melanogaster
Database: FlyBase gene groups
Identifier: FBgg0001469
Parent terms: subgroup of Rna endonucleases (ERNASE)

Members (3):
- rnh1 (ribonuclease H1)
- Fen1 (Flap endonuclease 1)
- CG13690 (uncharacterized protein)
